Organism: Rattus norvegicus
Source: Gene Ontology annotations
Aspect: molecular function
Evidence codes: IBA biological aspect of ancestor; IDA direct assay; IEA electronic annotation; ISO sequence orthology; ISS sequence or structural similarity

Genes annotated directly (7):
- Ago2 (argonaute RISC catalytic component 2): enables, ISS; IEA; ISO
- Cyfip1 (cytoplasmic FMR1 interacting protein 1): enables, IDA PMID:25453757
- Dcps (decapping enzyme, scavenger): enables, ISS; IBA; ISO
- Eif4e (eukaryotic translation initiation factor 4E): enables, ISS; IBA; ISO
- Eif4e1b (eukaryotic translation initiation factor 4E family member 1B): enables, IBA
- Fmr1 (fragile X messenger ribonucleoprotein 1): enables, IDA PMID:25453757
- Ncbp2 (nuclear cap binding protein subunit 2): enables, IDA PMID:9933612; ISS; IBA; ISO

Genes annotated directly: enables, IEA; ISO (5):
Ncbp3, Eif4e2, Ncbp1, Larp1, Gemin5

GO term: RNA 7-methylguanosine cap binding
Binding to a 7-methylguanosine group added cotranscriptionally to the 5' end of RNA molecules transcribed by polymerase II.
Identifier: GO:0000340
Synonyms: RNA m7G cap binding
Parent terms: is a RNA cap binding
